# stomach cancer (part 3 of 3)

Organism: Rattus norvegicus
Source: Rat Genome Database disease ontology annotations
Evidence codes: IEP expression pattern; ISO sequence orthology; ISS sequence or structural similarity

A gastrointestinal system cancer that is located in the stomach.

Genes annotated directly: ISO from ClinVar, continued:
Il2rg Il34 Il3ra Il4i1 Il4r Ilf2 Ilf3 Ilrun Immp1l Imp4 Impact Inava Inca1 Incenp Inf2 Ing3 Ino80 Ino80c Ino80d Ino80e Inpp4b Inpp5a Inpp5b Inpp5e Inpp5f
Inpp5k Inppl1 Insc Insr Ints1 Ints10 Ints12 Ints13 Ints14 Ints15 Ints2 Ints3 Ints4 Ints6 Ints6l Ints7 Ints8 Ipo5 Ipo7 Ipo8 Ipo9 Ipp Iqcb1 Iqce Iqgap1
Iqgap2 Iqgap3 Iqub Irag1 Irak1 Irak2 Irak3 Ireb2 Irf2 Irf9 Isg20 Isl1 Isl2 Isoc2a Ist1 Itfg1 Itfg2 Itga11 Itga2 Itga3 Itga7 Itga9 Itgae Itgam Itgav
Itgax Itgb1 Itgb2 Itgb4 Itgb5 Itgb6 Itgb8 Itih1 Itih2 Itih3 Itih4 Itih5 Itih6 Itk Itm2c Itpkb Itpr3 Itprid2 Itprip Itpripl1 Itsn1 Ivns1abp Iws1 Jakmip3 Jaml
Jarid2 Jhy Jmjd1c Jmjd8 Jmy Josd1 Jph1 Kalrn Kank2 Kansl1 Kars1 Kash5 Kat14 Kat2a Kat6a Kat6b Kat7 Katna1 Katnal1 Katnal2 Katnb1 Katnbl1 Kbtbd4 Kcna2 Kcnab3
Kcnc4 Kcnd3 Kcnh1 Kcnh3 Kcnh4 Kcnh5 Kcnh6 Kcnh8 Kcnj15 Kcnk6 Kcnk9 Kcnma1 Kcnmb3 Kcnn1 Kcnq4 Kcnt1 Kcnu1 Kcnv1 Kctd16 Kctd17 Kctd18 Kdelr1 Kdelr2 Kdelr3 Kdm2b
Kdm3a Kdm3b Kdm4c Kdm5a Kdm5b Kdm5d Kdm6b Kdm8 Keap1 Kel Kgd4 Khdc4 Khdrbs1 Khnyn Khsrp Kiaa0586 Kiaa0930 Kiaa1191 Kiaa1328 Kiaa1755 Kiaa1958 Kif11 Kif12 Kif13a Kif13b
Kif14 Kif15 Kif17 Kif1a Kif1b Kif20a Kif21a Kif21b Kif23 Kif27 Kif2c Kif3a Kif4a Kif5b Kif6 Kif7 Kif9 Kifap3 Kifc1 Kifc3 Kin Kirrel2 Kirrel3 Klc1 Klc3
Klf11 Klf12 Klf2 Klf3 Klf4 Klhdc2 Klhdc3 Klhdc4 Klhdc8b Klhl1 Klhl17 Klhl21 Klhl24 Klhl25 Klhl3 Klhl35 Klhl36 Klhl5 Klk15 Klk4 Klrd1 Kmo Kmt2a Kmt2b Kmt2e
Kmt5b Kndc1 Knstrn Kntc1 Kpna2 Kpna5 Kpna6 Krcc1 Krit1 Krt18 Krt2 Krt20 Krt24 Krt34 Krt5 Krt6c Krt7 Krt8 Krtcap2 Ksr1 Ksr2 Ktn1 Kynu L1cam L1td1
L2hgdh L3mbtl2 L3mbtl3 L3mbtl4 Lad1 Lair1 Lama1 Lama3 Lamb3 Lamc1 Lamc2 Lamc3 Lamp1 Lamp5 Lap3 Laptm4a Laptm4b Laptm5 Large1 Larp1 Larp4 Larp7 Lars2 Lats1 Lbp
Lbr Lclat1 Lcn12 Lcn6 Lcn8 Ldb3 Ldha Ldhb Ldhd Ldlr Lemd3 Leng8 Leo1 Lepr Letmd1 Lfng Lgals1 Lgals3 Lgals5 Lgalsl Lgi3 Lgmn Lgr4 Lgr6 Lgsn
Lhfpl5 Lhpp Lifr Lig3 Lilrb3 Lilrb4 Limch1 Limk2 Lin54 Lin7b Lin7c Lin9 Lins1 Lipc Lipg Liph Litaf Llgl2 Llph Lmbr1 Lmbr1l Lmbrd1 Lmbrd2 Lmcd1 Lmf2
Lmna Lmnb1 Lmntd1 Lmntd2 Lmo1 Lmo4 Lmo7 Lmtk2 Lmtk3 Lnx1 Lnx2 Lonp1 Lonrf1 Lonrf2 Lonrf3 Loxl2 Loxl3 Lpar1 Lpar3 Lpar5 Lpcat1 Lpcat2 Lpcat4 Lpin2 Lrch1
Lrch4 Lrif1 Lrig1 Lrig3 Lrp1 Lrp10 Lrp2 Lrp3 Lrp6 Lrp8 Lrpap1 Lrpprc Lrrc2 Lrrc27 Lrrc34 Lrrc40 Lrrc41 Lrrc42 Lrrc45 Lrrc46 Lrrc47 Lrrc49 Lrrc58 Lrrcc1 Lrrfip1
Lrrk1 Lrrk2 Lrrn4cl Lst1 Ltap1 Ltbp1 Ltbr Ltf Ltk Ltn1 Ltv1 Luc7l3 Luzp2 Lvrn Ly6e Ly6g5b Ly6h Ly9 Lyar Lypd3 Lypd4 Lyplal1 Lyst Lyz2 Lzic
Lztfl1 Lzts3 M6pr Macf1 Macrod2 Macroh2a1 Mad1l1 Mad2l2 Madd Mael Magi1 Magi2 Magix Magohb Magt1 Mak16 Malt1 Mamdc4 Man1b1 Man2a1 Man2a2 Man2b1 Man2b2 Man2c1 Manea
Map1b Map1lc3b Map2k4 Map2k5 Map3k13 Map3k15 Map3k19 Map3k21 Map3k4 Map3k6 Map3k7 Map3k9 Map4 Map4k2 Map4k3 Map4k5 Map6 Map6d1 Map7 Map7d1 Map7d3 Map9 Mapk1 Mapk11 Mapk13
Mapk14 Mapk15 Mapk6 Mapk7 Mapk8 Mapk8ip3 Mapk9 Mapkap1 Mapkapk2 Mapkapk3 Mapkapk5 Mapre2 Marchf5 Marchf7 Marco Marf1 Mark1 Mark2 Mark3 Mark4 Mars1 Marveld2 Mast2 Mast3 Mat1a
Matcap1 Matcap2 Matk Matn1 Mau2 Mavs Mbd1 Mbd3 Mbd5 Mbd6 Mblac2 Mbnl1 Mbnl2 Mboat1 Mboat2 Mboat7 Mbp Mbtd1 Mbtps1 Mcam Mcat Mcf2 Mcf2l Mcm10 Mcm3
Mcm3ap Mcm4 Mcm5 Mcm6 Mcm7 Mcm8 Mcmbp Mcoln1 Mcrip2 Mcrs1 Mctp1 Mcts1 Mcur1 Mdga1 Mdga2 Mdm2 Mdn1 Me1 Me3 Mecom Med12l Med13l Med14 Med15 Med17
Med22 Med24 Med25 Med26 Med27 Med4 Med8 Mef2d Megf10 Megf11 Meiob Meioc Meis2 Meis3 Melk Mep1a Mep1b Mepce Metap1 Metap1d Metap2 Mettl13 Mettl14 Mettl16 Mettl17
Mettl21c Mettl22 Mettl27 Mettl5 Mettl6 Mettl9 Mfap5 Mff Mfn1 Mfng Mfsd1 Mfsd11 Mfsd12 Mfsd2a Mfsd2b Mga Mgam Mgat4a Mgat4b Mgme1 Mia Mia2 Mia3 Mib2 Mical1
Mical2 Mical3 Micall1 Mid2 Midn Mier1 Mier2 Miga1 Mill1 Mill2 Mims1 Mindy2 Mindy3 Mink1 Mios Mipep Mis18bp1 Miso1 Misp Mkln1 Mknk2 Mks1 Mlh3 Mlkl Mllt1
Mllt10 Mllt6 Mlxip Mlxipl Mmd Mmel1 Mmp12 Mmp13 Mmp2 Mmp8 Mmut Mnd1 Mnmip1 Mob1b Mob3b Mob3c Mobp Mocos Mocs2 Mog Mogat1 Mogat2 Mogat3 Mok Mon1b
Mon2 Morc1 Morc4 Morf4l1 Morn3 Mov10 Moxd1 Mpc1 Mpg Mphosph10 Mphosph6 Mphosph8 Mphosph9 Mpi Mpig6b Mpp1 Mpp3 Mpp4 Mpp7 Mppe1 Mprip Mpv17 Mrc2 Mre11 Mrgprf
Mro Mroh1 Mroh5 Mroh6 Mrpl10 Mrpl13 Mrpl14 Mrpl19 Mrpl2 Mrpl23 Mrpl28 Mrpl35 Mrpl37 Mrpl39 Mrpl50 Mrpl52 Mrpl53 Mrpl55 Mrpl9 Mrps10 Mrps15 Mrps18b Mrps21 Mrps23 Mrps25
Mrps31 Mrps9 Mrrf Mrs2 Mrtfb Mrto4 Ms4a13 Ms4a14 Ms4a4a Msh3 Msh4 Msi1 Msi2 Msl1 Msl3 Msln Msn Msr1 Mst1r Msx2 Mta1 Mta2 Mtap Mtch1 Mtch2
Mtcl1 Mterf1 Mterf3 Mtfmt Mtg1 Mthfd1 Mthfd1l Mthfsd Mtm1 Mtmr10 Mtmr11 Mtmr14 Mtmr3 Mtmr6 Mtres1 Mtrex Mtrf1l Mtss2 Mtus1 Mtx3 Muc1 Muc13 Muc16 Muc17 Muc2
Muc4 Muc5b Muc6 Mug6 Mul1 Mus81 Musk Mvb12b Mvp Mx1 Mxd4 Mxi1 Mxra8 Myadml2 Myb Mybbp1a Mybl1 Mybl2 Myct1 Myh10 Myh14 Myh15 Myh7 Myh9 Myl1
Myl12b Myl2 Myl6 Mylk4 Mynn Myo15a Myo16 Myo18a Myo18b Myo19 Myo1a Myo1b Myo1c Myo1d Myo1e Myo1f Myo1g Myo3a Myo5a Myo5b Myo5c Myo7b Myof Myom1 Myom2
Myom3 Myoz2 Mypn Mzt1 N4bp1 N4bp2 N4bp2l2 Naa15 Naa16 Naa20 Naa25 Naa30 Naa40 Naaa Naaladl2 Nab1 Nabp1 Nabp2 Naca Nadk Nadsyn1 Naf1 Naga Nagk Nagpa
Nalcn Nampt Nanos3 Nap1l1 Napa Napb Napepld Napg Naprt Nars1 Nasp Nat8l Nat9 Nav2 Nav3 Naxd Nbeal1 Nbeal2 Nbr1 Ncam1 Ncam2 Ncan Ncapd2 Ncapd3 Ncapg
Ncaph Ncbp1 Nceh1 Nckap1 Nckap1l Nckap5 Ncln Ncoa3 Ncoa5 Ncoa6 Ncor2 Ncr3 Ndc1 Ndfip2 Ndor1 Ndrg2 Ndufa11 Ndufa9 Ndufab1 Ndufaf5 Ndufaf6 Ndufaf7 Ndufb5 Ndufc1 Ndufs1
Ndufs3 Ndufs4 Ndufs6 Ndufv1 Neb Necap2 Nectin4 Nedd4 Negr1 Neil2 Neil3 Nek1 Nek10 Nek3 Nek4 Nek5 Nek6 Nek8 Nelfb Nelfcd Nelfe Nell1 Nell2 Nemf Nemp2
Nenf Nes Neu1 Neu3 Neurl3 Neurl4 Nfasc Nfatc3 Nfatc4 Nfe2l1 Nfe2l2 Nfib Nfic Nfix Nfkbid Nfkbie Nfkbiz Nfrkb Nfx1 Nfya Nfyb Ngly1 Nhlh2 Nhs Nhsl1
Niban1 Niban2 Niban3 Nid2 Nif3l1 Nin Ninl Nipal3 Nipsnap3b Nisch Nit2 Nkain4 Nkap Nkiras2 Nkpd1 Nkrf Nle1 Nln Nlrc4 Nlrc5 Nlrp12 Nlrp2 Nlrp3 Nlrp5 Nlrp6
Nme6 Nme7 Nme8 Nmi Nmt1 Noc2l Noc3l Noc4l Nol10 Nol11 Nol12 Nol6 Nol7 Nol8 Nom1 Nop14 Nop2 Nop56 Nop58 Nop9 Nos1 Nos1ap Nos2 Nosip Notch3
Notch4 Noxa1 Noxred1 Npas1 Npas2 Npat Npc1 Npc1l1 Npc2 Npepps Npffr1 Nphp1 Nphs2 Npl Npm1 Npm2 Npnt Npr1 Npsr1 Nr1d1 Nr1d2 Nr1h3 Nr2c1 Nr2c2 Nr2c2ap
Nr2f2 Nr4a1 Nr6a1 Nras Nrbf2 Nrbp1 Nrbp2 Nrcam Nrdc Nrg1 Nrk Nrn1 Nrp2 Nrxn3 Nsd2 Nsd3 Nsdhl Nsfl1c Nsmaf Nsmce4a Nsun4 Nsun6 Nt5c Nt5c1a Nt5c2
Nt5dc1 Nt5dc2 Nt5dc3 Ntmt1 Ntn1 Ntrk1 Ntsr2 Nubp1 Nucb1 Nudc Nudt1 Nudt12 Nudt13 Nudt16l1 Nudt18 Nudt2 Nudt22 Nudt5 Nudt8 Nudt9 Nufip1 Nufip2 Numa1 Numbl Nup107
Nup133 Nup153 Nup155 Nup160 Nup188 Nup210 Nup210l Nup214 Nup35 Nup42 Nup50 Nup85 Nup98 Nupr1 Nupr2 Nwd1 Nxf1 Nxf3 Nxpe3 Nyap2 Oas3 Oaz2 Obi1 Obp2b Obscn
Ocel1 Ociad1 Ociad2 Odad4 Odc1 Odf2l Odr4 Ofd1 Oga Ogdhl Ogfod3 Ogfr Ogfrl1 Ogg1 Oip5 Oit3 Ola1 Olfm3 Onecut2 Opa1 Opa3 Opcml Ophn1 Oplah Oprl1
Orc2 Orm1 Ormdl3 Osbp Osbpl1a Osbpl3 Osbpl5 Osbpl7 Osbpl8 Osbpl9 Oser1 Osmr Ostf1 Otoa Otogl Otop3 Otud4 Otud5 Otud6b Otud7a Otulin Ovol2 Oxa1l Oxnad1 Oxsm
Oxsr1 P2rx4 P3h4 P4ha1 P4hb Pa2g4 Pabpc1 Pacsin1 Pacsin2 Pacsin3 Padi4 Pafah1b1 Pafah1b2 Pafah2 Pag1 Paip1 Pak1ip1 Pak2 Pak4 Pald1 Palmd Pals2 Pam Pan2 Pan3
Pank1 Pank2 Pank4 Panx1 Panx2 Panx3 Papln Papola Pappa2 Papss1 Paqr3 Paqr5 Paqr6 Paqr8 Pard3 Pard3b Parp14 Parp2 Parp3 Parp4 Parp8 Parp9 Parvg Pask Patj
Patl1 Pax5 Paxbp1 Paxip1 Pbdc1 Pbld1 Pbrm1 Pbx1 Pbx2 Pbx4 Pc Pcbp2 Pcbp4 Pccb Pcdh10 Pcdh11x Pcdh17 Pcdh18 Pcdh9 Pcf11 Pcgf6 Pcid2 Pcif1 Pclaf Pcm1
Pcmtd2 Pcnx3 Pcnx4 Pcolce Pcp4 Pcsk5 Pcsk6 Pcyox1l Pcyt1a Pdap1 Pdcd11 Pdcd4 Pdcd5 Pdcd6ip Pdcd7 Pde11a Pde1b Pde1c Pde2a Pde3a Pde3b Pde4dip Pde6d Pde8a Pde8b
Pde9a Pdgfa Pdia3 Pdia4 Pdia5 Pdia6 Pdk2 Pdk3 Pdk4 Pdlim1 Pdlim5 Pdlim7 Pds5a Pds5b Pdss1 Pdzd2 Pdzd7 Pdzrn3 Pdzrn4 Pelp1 Per1 Per2 Per3 Pes1 Pex11g
Pex13 Pex19 Pex5 Pex5l Pex7 Pfas Pfdn4 Pfkfb2 Pfkfb3 Pfkl Pfkm Pfkp Pgap2 Pgap6 Pgd Pgf Pggt1b Pgk1 Pglyrp1 Pglyrp4 Pgm2 Pgm2l1 Pgm3 Pgm5 Pgr
Pgrmc1 Pgs1 Phactr1 Phactr2 Phactr3 Phactr4 Phaf1 Phc2 Phc3 Phf10 Phf13 Phf14 Phf19 Phf20 Phf20l1 Phf23 Phf8 Phka1 Phldb1 Phlpp2 Phrf1 Phtf2 Phyhd1 Pi16 Pi4ka
Pias1 Pias4 Pibf1 Picalm Pid1 Pidd1 Pierce1 Piezo2 Pigf Pigk Pigo Pigr Pigs Pigv Pih1d1 Pik3c2a Pik3c2b Pik3c2g Pik3c3 Pik3cb Pik3ip1 Pik3r1 Pik3r4 Pikfyve Pilra
Pilral1 Pink1 Pip4k2b Pip5k1a Pip5k1c Pitpnb Pitpnm1 Pitpnm2 Pitrm1 Piwil1 Piwil2 Pkd1 Pkd1l1 Pkd1l3 Pkd2 Pkd2l2 Pkdcc Pkhd1l1 Pkib Pkm Pkn1 Pkn2 Pkn3 Pknox1 Pkp3
Pkp4 Pla1a Pla2g15 Pla2g3 Pla2g4c Pla2g4d Pla2g6 Plaa Plac9 Plagl1 Plat Plaur Plb1 Plbd1 Plbd2 Plcb1 Plcb2 Plcb4 Plcd1 Plcd3 Plce1 Plcg1 Plch1 Plcxd1 Plcxd2
Pld1 Pld2 Pld3 Pld4 Plec Plekha2 Plekha4 Plekha5 Plekha6 Plekha7 Plekha8 Plekhg1 Plekhg2 Plekhg4 Plekhg6 Plekhg7 Plekhh2 Plekhm1 Plekhm2 Plekhn1 Plekhs1 Plin2 Plin3 Plk1 Plk2
Plk4 Plod1 Plod3 Plpbp Plpp1 Plpp2 Plppr1 Plppr4 Plrg1 Pls1 Pls3 Plscr1 Plscr4 Plscr5 Plxna1 Plxna2 Plxna3 Plxna4 Plxnb1 Plxnb2 Plxnb3 Plxnc1 Plxnd1 Pm20d2 Pmp2
Pmp22 Pmpca Pms1 Pnisr Pnliprp2 Pnmt Pnpla4 Pnpla7 Pnpt1 Podn Podxl2 Pof1b Pofut2 Pofut3 Poglut1 Poglut3 Pola1 Pold1 Pold3 Poldip3 Pole2 Polm Polq Polr1a Polr1b
Polr1c Polr2a Polr2b Polr2e Polr2g Polr3d Polr3e Polr3h Polrmt Pom121 Pomp Porcn Postn Potea Potefam1l1 Pou2f1 Pou5f1 Pou6f2 Ppa1 Ppa2 Ppard Pparg Ppargc1a Ppargc1b Ppef1
Ppef2 Ppfia2 Ppfibp1 Ppfibp2 Pphln1 Ppig Ppil2 Ppil4 Ppip5k2 Ppl Ppm1b Ppm1d Ppm1g Ppm1h Ppm1m Ppp1r10 Ppp1r12a Ppp1r12c Ppp1r13l Ppp1r14c Ppp1r14d Ppp1r16a Ppp1r21 Ppp1r36 Ppp1r7
Ppp1r9a Ppp2ca Ppp2r1a Ppp2r5c Ppp3ca Ppp3cb Ppp3cc Ppp4c Ppp4r2 Ppp4r3a Ppp4r3b Ppp5c Ppp6r1 Ppp6r2 Ppp6r3 Pprc1 Ppwd1 Pradc1 Prag1 Prb3 Prdm1 Prdm10 Prdm2 Prdm8 Prdm9
Prdx2 Prdx3 Prdx4 Prelid1 Prelid2 Prepl Prex2 Prg2 Prickle4 Prim1 Prkaa1 Prkab2 Prkacb Prkca Prkcb Prkcd Prkcg Prkch Prkcsh Prkdc Prkg1 Prkg2 Prkra Prkx Prlhr
Prmt1 Prmt2 Prmt3 Prmt5 Prnp Prokr1 Prom1 Prom2 Pros1 Proser1 Prpf18 Prpf19 Prpf39 Prpf4 Prpf40a Prpf6 Prpf8 Prps1 Prps2 Prpsap2 Prr11 Prr14l Prr3 Prr5l Prrc1
Prrc2a Prrc2b Prrc2c Prss12 Prss16 Prtfdc1 Prune2 Prxl2b Psat1 Psd Psd3 Psd4 Psen1 Psen2 Psma3 Psma5 Psmb1 Psmb10 Psmb2 Psmb4 Psmb7 Psmc3 Psmd1 Psmd11 Psmd12
Psmd13 Psmd3 Psmd5 Psmd6 Psmd8 Psme3ip1 Psme4 Psors1c2 Psph Ptar1 Ptbp1 Ptbp2 Ptcd3 Ptch2 Ptchd3 Ptdss1 Ptges3 Ptgfrn Ptgis Ptgr1 Ptgr2 Ptgs1 Pth1r Ptk2b Ptma
Ptp4a2 Ptpa Ptpdc1 Ptpn14 Ptpn18 Ptpn2 Ptpn3 Ptpn4 Ptpn5 Ptpn6 Ptpn7 Ptpra Ptprb Ptprd Ptpre Ptprf Ptprg Ptprh Ptprj Ptprk Ptprm Ptprn2 Ptprr Ptprs Ptpru
Ptprz1 Pts Pttg1ip Pum1 Pum2 Pus10 Pus7 Pusl1 Pvr Pvrig Pwp2 Pwwp3a Pxk Pxn Pxylp1 Pygl Pygo1 Pyroxd2 Qars1 Qdpr Qki Qng1 Qrich2 Qser1 Qsox2
Qtgal Qtrt2 R3hdm1 R3hdm4 Rab11fip1 Rab11fip3 Rab11fip4 Rab12 Rab13 Rab1b Rab22a Rab23 Rab27b Rab31 Rab35 Rab37 Rab3gap1 Rab3gap2 Rab3ip Rab40c Rab5a Rab5c Rabep1 Rabep2 Rabgap1
Rabgap1l Rabggta Rabggtb Rabif Rabl6 Racgap1 Rack1 Rad17 Rad18 Rad21 Rad23a Rad51 Rad51b Rad54b Rad9b Rai1 Rai14 Ralgapa1 Ralgapa2 Ralgapb Ralgds Ralgps1 Ralgps2 Raly Ranbp10
Ranbp17 Ranbp2 Ranbp3 Ranbp9 Rangap1 Rap1a Rap1gap Rap1gds1 Rapgef1 Rapgef2 Rapgef3 Rapgef4 Rapgef6 Rapgefl1 Raph1 Rarres1 Rars1 Rasa3 Rasal1 Rasal2 Rasef Rasgef1b Rasgef1c Rasgrf2 Rasgrp2
Rasgrp3 Rasgrp4 Rassf4 Rassf7 Raver1 Raver2 Rb1cc1 Rbbp4 Rbbp5 Rbbp6 Rbbp7 Rbbp8 Rbfox2 Rbl1 Rbl2 Rbm10 Rbm12b Rbm19 Rbm22 Rbm28 Rbm3 Rbm33 Rbm34 Rbm39 Rbm45
Rbm46 Rbm47 Rbm6 Rbms2 Rbmx2 Rbpms Rc3h1 Rc3h2 Rcan3 Rce1 Rcl1 Rcn1 Rcn2 Rcor3 Rdh13 Rdx Rec8 Reck Recql5 Reg1a Rel Rela Relb Relch Relt
Rem2 Reps1 Rer1 Rere Retreg2 Retreg3 Retsat Rev1 Rexo4 Rexo5 Rfc1 Rfc2 Rfc5 Rfk Rfng Rft1 Rftn1 Rfx2 Rfx3 Rfx5 Rfx7 Rfxank Rgl1 Rgl2 Rgmb
Rgs1 Rgs10 Rgs11 Rgs12 Rgs2 Rgs3 Rgs6 Rhbdd2 Rhbdd3 Rhbdf1 Rhbdf2 Rhbdl2 Rhbg Rheb Rhebl1 Rhoa Rhoc Rhot1 Rhot2 Rhov Rhpn1 Rhpn2 Ric1 Rif1 Rig1
Rilpl1 Rimoc1 Rin1 Rin3 Ring1 Rinl Riok2 Ripk2 Ripk3 Ripor1 Ripor3 Rit2 Rlig1 Rmdn1 Rmnd5a Rnase11 Rnaseh2b Rnd3 Rnf11 Rnf111 Rnf114 Rnf123 Rnf128 Rnf13 Rnf130
Rnf135 Rnf14 Rnf144a Rnf145 Rnf146 Rnf150 Rnf157 Rnf17 Rnf180 Rnf182 Rnf207 Rnf212 Rnf213 Rnf214 Rnf216 Rnf217 Rnf220 Rnf227 Rnf31 Rnf38 Rnf39 Rnf40 Rnf44 Rnf5 Rnf7
Rnf8 Rngtt Rnh1 Rnmt Rnpepl1 Rnps1 Robo1 Robo3 Robo4 Rock2 Rom1 Romo1 Ror1 Ros1 Rp1l1 Rp9 Rpain Rpap1 Rpf1 Rpf2 Rpl11 Rpl12 Rpl14 Rpl18 Rpl22
Rpl27a Rpl3 Rpl34 Rpl35 Rpl37a Rpl38 Rpl39l1 Rpl41 Rpl6 Rpl7a Rpl7l1 Rpl8 Rpl9 Rplp0 Rplp2 Rpn1 Rpn2 Rpp30 Rprd2 Rps18 Rps21-ps1 Rps27 Rps27l Rps3 Rps3a
Rps5 Rps6ka1 Rps6ka2 Rps6ka3 Rps6ka4 Rps6kb2 Rps7 Rps8 Rps9 Rptor Rpusd1 Rpusd3 Rpusd4 Rragb Rragd Rras Rras2 Rrbp1 Rrm1 Rrm2 Rrp1 Rrp12 Rrp15 Rrp7a Rrp8
Rsad1 Rsbn1 Rsbn1l Rsph1 Rsph14 Rspo2 Rspry1 Rsrc1 Rsrc2 Rsrp1 Rsu1 RT1-A2 RT1-Bb RT1-CE16 RT1-Db1 RT1-DMb RT1-DOb Rtbdn Rtca Rtcb Rtf1 Rtkn Rtraf Rufy2 Rundc3b
Rusc2 Rusf1 Ruvbl2 Rwdd1 Rwdd4 Rxra Rybp Ryk Ryr1 Ryr3 S100a10 S100a13 Saal1 Sack1e Sacm1l Safb2 Samd14 Samd15 Samd4a Samd8 Samd9 Samd9l Samhd1 Samm50 Sap130
Sap18 Sap30 Sap30bp Sar1a Sar1b Sardh Sarm1 Sars1 Sars2 Sash1 Sat1 Satb1 Satb2 Saxo2 Saxo4 Saxo5 Saxo6 Sbf2 Sbk2 Sbno1 Sbno2 Sc5d Scaf11 Scaf4 Scaf8
Scamp3 Scamp4 Scamp5 Scaper Scarb2 Scarf1 Scarf2 Scd Scel Scfd1 Scgn Scin Scml2 Scml4 Scn3a Scnn1a Scp2 Scrib Scrn1 Scrn3 Scube1 Scyl1 Scyl2 Scyl3 Sdad1
Sdc4 Sde2 Sdk1 Sdk2 Sds Sec13 Sec14l1 Sec22a Sec22c Sec23a Sec23b Sec23ip Sec24a Sec24b Sec24c Sec31a Sec31b Sec61b Sec61g Secisbp2l Seh1l Sel1l Sel1l2 Sel1l3 Selenoi
Selp Sema3b Sema3d Sema3f Sema4a Sema4b Sema4d Sema5a Sema6a Sema6b Sema6c Sema6d Sema7a Senp1 Senp5 Senp6 Sephs1 Sepsecs Septin11 Septin2 Septin6 Septin9 Serbp1 Sergef Serinc2
Serinc3 Serpina10 Serpinb8 Serpinc1 Serpine2 Serpini1 Sesn2 Sestd1 Setd1a Setd5 Setd6 Setd9-ps1 Setdb1 Sez6l Sez6l2 Sf1 Sf3a1 Sf3a2 Sf3b2 Sf3b3 Sf3b4 Sfi1 Sfmbt1 Sfmbt2 Sfswap
Sfxn4 Sgf29 Sgip1 Sgk1 Sgms1 Sgsm1 Sgsm2 Sgtb Sh2d2a Sh2d3c Sh2d4a Sh2d5 Sh2d6 Sh3bgrl2 Sh3bp2 Sh3bp4 Sh3bp5l Sh3d19 Sh3gl1 Sh3kbp1 Sh3pxd2a Sh3pxd2b Sh3rf1 Sh3tc1 Sh3yl1
Shank2 Shc1 Shc2 Shc3 Shcbp1l Shf Shkbp1 Shld2 Shmt2 Shoc1 Shpk Shq1 Shroom2 Shtn1 Siae Siah3 Sidt1 Sidt2 Siglece Sik1 Sik3 Sim2 Sipa1l1 Sipa1l2 Sipa1l3
Sirt1 Sirt5 Sirt7 Six4 Ska3 Skap2 Skic3 Skic8 Skil Skint10 Skp2 Slain2 Slamf9 Slc10a2 Slc10a7 Slc12a1 Slc12a2 Slc12a4 Slc12a6 Slc12a7 Slc12a8 Slc12a9 Slc13a3 Slc14a2 Slc15a2
Slc15a3 Slc15a4 Slc16a1 Slc16a7 Slc16a8 Slc16a9 Slc1a2 Slc1a7 Slc20a1 Slc20a2 Slc22a14 Slc22a18 Slc22a2 Slc22a22 Slc22a3 Slc23a1 Slc23a3 Slc24a3 Slc24a4 Slc25a10 Slc25a12 Slc25a13 Slc25a26 Slc25a31 Slc25a40
Slc25a42 Slc26a11 Slc26a5 Slc26a8 Slc26a9 Slc27a1 Slc27a2 Slc27a3 Slc29a1 Slc2a10 Slc30a5 Slc30a8 Slc30a9 Slc33a2 Slc34a3 Slc35b1 Slc35b4 Slc35e3 Slc35f1 Slc36a1 Slc36a3 Slc37a1 Slc37a2 Slc38a1 Slc38a11
Slc38a2 Slc38a6 Slc38a7 Slc39a11 Slc39a6 Slc39a7 Slc3a2 Slc40a1 Slc41a2 Slc43a1 Slc43a2 Slc43a3 Slc44a2 Slc44a3 Slc44a5 Slc47a1 Slc49a3 Slc49a4 Slc4a2 Slc4a3 Slc4a4 Slc4a5 Slc4a8 Slc5a11 Slc5a5
Slc60a1 Slc66a3 Slc67a2 Slc6a12 Slc6a13 Slc6a15 Slc6a16 Slc6a18 Slc6a20a Slc6a3 Slc6a7 Slc75a1 Slc7a11 Slc7a2 Slc7a6 Slc7a6os Slc7a7 Slc7a9 Slc8a1 Slc8a2 Slc9a1 Slc9a2 Slc9a4 Slc9a5 Slc9a7
Slc9a8 Slc9a9 Slc9b1 Slc9c1 Slco2b1 Slco3a1 Slco4c1 Slco5a1 Slco6b1 Slf2 Slfn5 Slirp Slit1 Slit2 Slk Slmap Sltm Slx4 Slx4ip Smad1 Smad2 Smad5 Smagp Smap2 Smarca2
Smarca4 Smarca5 Smarcad1 Smarcal1 Smarcc2 Smarcd1 Smarcd2 Smc1b Smc3 Smc5 Smc6 Smdt1 Smg1 Smg5 Smg6 Smg7 Smg9 Smim29 Smlr1 Smndc1 Smpdl3a Smpdl3b Sms Smtnl1 Smtnl2
Smu1 Smurf1 Smurf2 Smyd1 Smyd2 Smyd3 Smyd4 Snapc1 Snapc4 Snapin Snca Snd1 Snorc Snph Snrnp27 Snrnp70 Snrpb Snrpc Snrpd2 Sntb1 Sntb2 Sntg2 Snx1 Snx10 Snx13
Snx16 Snx2 Snx21 Snx24 Snx25 Snx27 Snx29 Snx4 Snx6 Snx7 Soat1 Sorbs1 Sorcs1 Sorcs2 Sorl1 Sox5 Sp1 Sp100 Spa17 Spaca3 Spag1 Spag16 Spag17 Spag4 Spag5
Spag9 Sparcl1 Spata13 Spata17 Spata25 Spatc1 Spats2 Spats2l Spc24 Spcs2 Spdl1 Specc1 Spef2 Speg Spen Spidr Spindoc Spink5 Spink6 Spink8 Spint1 Spire2 Spmip3 Spns2 Spocd1
Spon1 Spopl Sppl2a Sppl3 Sptbn4 Sptbn5 Sptlc1 Spx Sqor Sqstm1 Sra1 Srbd1 Srcap Srd5a1 Srd5a2 Srd5a3 Srebf1 Srebf2 Srek1ip1 Srfbp1 Srgap1 Srm Srms Srp68 Srp72
Srpk1 Srpra Srprb Srr Srrm1 Srrm2 Srrm3 Srrt Srsf4 Srsf6 Srsf7 Ss18 Ssbp2 Ssbp3 Ssc5d Ssr2 Ssrp1 Ssuh2 Ssx2ip St14 St3gal1 St6galnac2 St7 St8sia4 St8sia6
Stab1 Stab2 Stag1 Stag3 Stam2 Stambpl1 Stap2 Stard13 Stard3nl Stard7 Stat1 Stat2 Stat4 Stat5b Stau2 Stc2 Steap3 Stil Stim2 Stk10 Stk11ip Stk25 Stk31 Stk33 Stk36
Stk38l Stk39 Stkld1 Stn1 Stoml3 Stox2 Stpg2 Strap Strbp Strc Strip1 Strn Strn3 Strn4 Sts Stub1 Stx17 Stx18 Stx1a Stx4 Stx6 Stxbp1 Stxbp2 Stxbp4 Stxbp5l
Styx Styxl1 Sucla2 Suco Sugp1 Sugt1 Sulf1 Sulf2 Sult1b1 Sult1c2a Sumf2 Sumo1 Sun5 Supt16h Supt20h Supt3h Supt5h Supt6h Susd2 Susd6 Suv39h1 Suv39h1-ps1 Suz12 Sv2b Svep1
Svil Swi5 Syap1 Sybu Sycp1 Sycp2 Sycp3 Syde2 Syk Sympk Syn3 Syncrip Syndig1l Syne3 Syngr4 Synj2 Synpo Synpo2 Synrg Sypl2 Syt10 Syt15 Sytl2 Sytl3 Syvn1
Tab2 Tac4 Tacc2 Tacc3 Tada2a Taf15 Taf1a Taf1b Taf1c Taf2 Taf4 Taf4b Taf5 Taf6 Taf8 Taf9b Tafa2 Tafa5 Tagln2 Tamm41 Tanc1 Taok2 Taok3 Tap1 Tapbpl
Tapt1 Tarbp1 Tarbp2 Tardbp Tars1 Tars2 Tars3 Tas1r3 Tasor Tasor2 Tasp1 Tatdn1 Tatdn2 Tbc1d1 Tbc1d10a Tbc1d13 Tbc1d14 Tbc1d15 Tbc1d16 Tbc1d2 Tbc1d22a Tbc1d23 Tbc1d31 Tbc1d32 Tbc1d5
Tbc1d8 Tbc1d9 Tbc1d9b Tbcb Tbccd1 Tbcd Tbck Tbl1x Tbl3 Tbpl1 Tbrg4 Tbx1 Tbx2 Tc2n Tcea2 Tceal7 Tcerg1 Tcerg1l Tcf12 Tcf25 Tcf4 Tcf7 Tcf7l1 Tcf7l2 Tcof1
Tcp1 Tcp11l1 Tcp11l2 Tcta Tctn2 Tdo2 Tdrd5 Tdrd7 Tead1 Tead3 Tead4 Tec Tecpr1 Tecpr2 Tedc1 Tedc2 Tefm Tekt5 Telo2 Tenm1 Tenm2 Tent2 Tent4a Tent4b Terf2
Tesk1 Tesk2 Tesmin Tet1 Tex10 Tex12 Tex2 Tex261 Tex264 Tex29 Tex9 Tfam Tfap2a Tfap2c Tfdp1 Tfdp2 Tgds Tgfa Tgfb3 Tgfbi Tgfbr3 Tgfbrap1 Tgif1 Tgm5 Thap2
Thap3 Thap4 Thbs1 Thnsl2 Thoc1 Thoc2 Thoc5 Thoc6 Thop1 Thrap3 Thsd7a Thsd7b Thumpd2 Thumpd3 Thyn1 Tia1 Tial1 Tiam1 Tie1 Tigd3 Timcc Timeless Timm10b Timm17a Timmdc1
Tiparp Tiprl Tjap1 Tjp1 Tjp3 Tk2 Tkt Tle2 Tle5 Tle6 Tlk1 Tll1 Tln1 Tln2 Tlr5 Tm4sf4 Tm7sf3 Tm9sf1 Tm9sf2 Tm9sf3 Tm9sf4 Tma16 Tmc2 Tmc4 Tmc5
Tmc6 Tmc7 Tmc8 Tmcc3 Tmco6 Tmed10 Tmed2 Tmed6 Tmem106b Tmem106c Tmem120a Tmem120b Tmem130 Tmem131 Tmem131l Tmem132d Tmem135 Tmem143 Tmem144 Tmem145 Tmem147 Tmem156 Tmem160 Tmem161b Tmem167a
Tmem168 Tmem171 Tmem176a Tmem176b Tmem181 Tmem182 Tmem184a Tmem184c Tmem19 Tmem198 Tmem215 Tmem216 Tmem222 Tmem225 Tmem243 Tmem245 Tmem254 Tmem255a Tmem266 Tmem273 Tmem278 Tmem33 Tmem38a Tmem39a Tmem41b
Tmem44 Tmem50a Tmem51 Tmem52 Tmem59 Tmem62 Tmem63a Tmem63b Tmem63c Tmem68 Tmem70 Tmem71 Tmem87a Tmem87b Tmem8b Tmem9 Tmem91 Tmem94 Tmem97 Tmem98 Tmem9b Tmpo Tmprss11a Tmprss15 Tmprss4
Tmprss5 Tmprss6 Tmprss7 Tmtc2 Tmtc3 Tmtc4 Tmx1 Tmx3 Tnc Tnfaip1 Tnfrsf10b Tnfrsf11b Tnfrsf14 Tnfrsf19 Tnfrsf8 Tnik Tnip3 Tnk2 Tnks Tnks2 Tnn Tnni2 Tnnt2 Tnpo1 Tnpo2
Tnr Tnrc18 Tnrc6a Tnrc6b Tnrc6c Tns1 Tns2 Tns3 Tns4 Tom1l1 Tomm40l Tomm70 Tonsl Top2b Top3b Topbp1 Tox3 Tox4 Tp53bp1 Tp53bp2 Tp53i13 Tp53inp2 Tpcn1 Tpcn2 Tpgs2
Tph1 Tph2 Tpm2 Tpm4 Tpp2 Tpra1 Tpt1 Tpte2 Tpx2 Tra2b Trabd Traf2 Traf3 Traf5 Traf7 Trafd1 Trak1 Tram1 Trank1 Trap1 Trappc1 Trappc10 Trappc13 Trappc14 Trappc6b
Trappc8 Trdmt1 Trdn Treh Trem1 Treml2 Trerf1 Trhde Trib1 Trib3 Trim14 Trim17 Trim24 Trim28 Trim31 Trim33 Trim37 Trim41 Trim45 Trim65 Trim69 Trio Trip10 Trip6 Trmt1
Trmt10a Trmt10b Trmt11 Trmt1l Trmt2a Trmt2b Trmu Trpa1 Trpc4 Trpm1 Trpm2 Trpm5 Trpm6 Trpm7 Trpt1 Trpv1 Trpv3 Trrap Trub1 Tsacc Tsc1 Tsc22d3 Tsen34 Tshz2 Tsnare1
Tspan15 Tspan4 Tspan8 Tspoap1 Tstd1 Tstd2 Tstd3 Ttc1 Ttc12 Ttc13 Ttc14 Ttc17 Ttc21a Ttc21b Ttc23 Ttc27 Ttc3 Ttc39a Ttc5 Ttc7a Ttc8 Tti1 Ttk Ttll10 Ttll11
Ttll2 Ttll5 Ttll9 Tuba1a Tuba1b Tuba1c Tubd1 Tube1 Tubgcp3 Tubgcp4 Tubgcp5 Tuft1 Tulp2 Tulp3 Tulp4 Tut4 Tut7 Txlna Txlng Txndc11 Txndc16 Txndc9 Txnl4b Txnrd1 Txnrd2
Tyk2 Tymp Tyro3 Tyw3 U2af1 U2af2 U2surp Uaca Uap1 Uba2 Uba3 Uba6 Uba7 Ubac2 Ubap2l Ubash3a Ubash3b Ube2c Ube2d2 Ube2d2b Ube2i Ube2j2 Ube2l3 Ube2q2 Ube2r2
Ube2s Ube2u Ube2z Ube3c Ube4a Ube4b Ubfd1 Ubl3 Ubl5 Ubl7 Ubn1 Ubn2 Ubqln1 Ubr1 Ubr2 Ubr3 Ubtd2 Ubxn10 Ubxn4 Ubxn6 Ubxn7 Uchl1 Uck1 Uckl1 Ucp3
Uevld Ufc1 Ufl1 Ufm1 Ugcg Ugdh Uggt1 Uggt2 Ugp2 Uhrf1 Uhrf2 Uimc1 Ulk1 Ulk2 Ulk3 Ulk4 Unc119 Unc13b Unc13d Unc45a Unc45b Unc50 Unc5a Unc5b Unc5c
Unc5cl Unc93b1 Unk Upf1 Upf2 Upk1b Upk3a Upk3b Upp1 Uqcrc1 Uqcrq Urb1 Urb2 Urm1 Uroc1 Usb1 Usf1 Usf3 Uso1 Usp10 Usp12 Usp13 Usp14 Usp19 Usp20
Usp22 Usp24 Usp30 Usp31 Usp32 Usp33 Usp34 Usp35 Usp36 Usp37 Usp38 Usp40 Usp43 Usp45 Usp47 Usp48 Usp54 Usp6nl Usp7 Usp9x Usp9y Uspl1 Utp15 Utp18 Utp20
Utp25 Utp4 Utp6 Utrn Uty Uvrag Uxs1 Vac14 Vamp7 Vangl1 Vangl2 Vapa Vars1 Vars2 Vasp Vat1l Vav2 Vav3 Vax2 Vcam1 Vcpip1 Vdac1 Vdac2 Vdac3 Vdr
Vegfb Veph1 Vezf1 Vezt Vgll2 Vil1 Vill Vip Vipr1 Virma Vit Vldlr Vma22 Vmp1 Vopp1 Vps13c Vps13d Vps16 Vps26a Vps26c Vps28 Vps33a Vps36 Vps37a Vps39
Vps41 Vps4a Vps50 Vps51 Vps53 Vps54 Vps8 Vrk3 Vsig10 Vsig2 Vsnl1 Vstm1 Vstm5 Vsx1 Vwa2 Vwa5a Vwa5b2 Vwa7 Vwa8 Wac Wapl Wasf3 Washc2c Washc4 Washc5
Wasl Wbp11 Wbp2 Wbp2nl Wdfy1 Wdfy3 Wdfy4 Wdr12 Wdr17 Wdr19 Wdr24 Wdr25 Wdr27 Wdr31 Wdr33 Wdr38 Wdr4 Wdr41 Wdr43 Wdr45b Wdr47 Wdr48 Wdr49 Wdr54 Wdr6
Wdr7 Wdr72 Wdr75 Wdr90 Wdr91 Wdsub1 Wfdc1 Wfdc6a Wipi2 Wiz Wnk2 Wnk3 Wnt11 Wnt5a Wnt5b Wrap53 Wrap73 Wtip Wwc1 Wwc2 Wwox Wwp1 Wwp2 Xab2 Xirp2
Xist Xkr9 Xpa Xpo4 Xpo6 Xpo7 Xpot Xpr1 Xrcc3 Xrcc5 Xrcc6 Xrn1 Xrn2 Yars1 Ybx3 Yeats2 Yif1a Yif1b Yipf3 Yipf4 Yju2b Ykt6 Ylpm1 Yme1l1 Ypel3
Ythdc1 Ythdc2 Ythdf2 Ywhae Ywhaq Zan Zbbx Zbp1 Zbtb11 Zbtb14 Zbtb17 Zbtb21 Zbtb32 Zbtb38 Zbtb40 Zbtb41 Zbtb47 Zc2hc1c Zc3h12a Zc3h12c Zc3h14 Zc3h15 Zc3h18 Zc3h3 Zc3h4
Zc3h7a Zc3hav1 Zc3hc1 Zcchc14 Zcchc4 Zcchc7 Zcchc8 Zcwpw1 Zdhhc1 Zdhhc12 Zdhhc13 Zdhhc14 Zdhhc15 Zdhhc18 Zdhhc19 Zdhhc20 Zdhhc4 Zdhhc5 Zdhhc8 Zeb1 Zeb2 Zfand4 Zfand5 Zfand6 Zfas1
Zfat Zfc3h1 Zfhx3 Zfhx4 Zfp106 Zfp11 Zfp110 Zfp111 Zfp113 Zfp143 Zfp184 Zfp189 Zfp207 Zfp217 Zfp219 Zfp236 Zfp239 Zfp27 Zfp276 Zfp277 Zfp280c Zfp280d Zfp334 Zfp335 Zfp341
Zfp35 Zfp358 Zfp36l2 Zfp385d Zfp394 Zfp395 Zfp41 Zfp410 Zfp423 Zfp445 Zfp449 Zfp458 Zfp469 Zfp483 Zfp502 Zfp512 Zfp536 Zfp574 Zfp592 Zfp598 Zfp606 Zfp608 Zfp628 Zfp638 Zfp64
Zfp667 Zfp69 Zfp7 Zfp711 Zfp719 Zfp777 Zfp800 Zfp82 Zfp821 Zfp827 Zfp846 Zfp867 Zfp937 Zfpm1 Zfr Zfta Zfx Zfyve1 Zfyve19 Zfyve9 Zgpat Zgrf1 Zhx3 Zkscan1 Zmat1
Zmiz1 Zmiz2 Zmpste24 Zmym1 Zmym2 Zmym4 Zmynd11 Zmynd15 Zmynd19 Zmynd8 Znf235 Znf454 Znf624l Znf783 Znfx1 Zng1a Znhit6 Znrf3 Zpbp Zpld1 Zpr1 Zranb1 Zscan2 Zscan20 Zscan21
Zscan22 Zswim5 Zswim8 Zup1 Zwint Zxdc Zyg11b Zzef1 Zzz3

Shown not to apply (5):
- Ercc1 : no association, ISO PMID:24793015
- Gstm1 : no association, ISO PMID:12406553; ISO PMID:24375038
- Il6 : no association, ISO PMID:28442395
- Kdr : no association, ISO PMID:30380970
- Mthfr (methylenetetrahydrofolate reductase): no association, ISO PMID:23183616; ISO PMID:24615072

Further genes annotated to more specific terms (25):
- Alb (albumin)
- Alx4 (ALX homeobox 4)
- Amigo2 (adhesion molecule with Ig like domain 2)
- Apoc1 (apolipoprotein C1)
- Apoc3 (apolipoprotein C3)
- Bcl2l10 (Bcl2-like 10)
- Birc5 (baculoviral IAP repeat-containing 5)
- Birc7 (baculoviral IAP repeat-containing 7)
- Gpx4 (glutathione peroxidase 4)
- Hnrnpa0 (heterogeneous nuclear ribonucleoprotein A0)
- Hras (HRas proto-oncogene, GTPase)
- Kdm4a (lysine demethylase 4A)
- Lrrc56 (leucine rich repeat containing 56)
- Mdc1 (mediator of DNA damage checkpoint 1)
- Mir20a (microRNA 20a)
- Mmp1 (matrix metallopeptidase 1)
- Naip6 (NLR family, apoptosis inhibitory protein 6)
- Pmepa1 (prostate transmembrane protein, androgen induced 1)
- Psca (prostate stem cell antigen)
- Rnaset2 (ribonuclease T2)
- Rtel1 (regulator of telomere elongation helicase 1)
- Sparc (secreted protein acidic and cysteine rich)
- Stat5a (signal transducer and activator of transcription 5A)
- Stat6 (signal transducer and activator of transcription 6)
- Xiap (X-linked inhibitor of apoptosis)

Identifier: DOID:10534
Synonyms: cancer of stomach; gastric cancer; gastric cancers; stomach cancers
Parent terms: is a gastrointestinal system cancer; is a Stomach Neoplasms
Child terms with annotated genes: diffuse gastric cancer (5); cardia cancer (2); stomach carcinoma (98)
